Organism: Homo sapiens
Source: DisGeNET, all sources
Class: Neoplastic Process

Score 0.1 to 0.3 (9):
- RET (ret proto-oncogene)
- SDHC (succinate dehydrogenase complex subunit C)
- PHOX2B (paired like homeobox 2B)
- ASCL1 (achaete-scute family bHLH transcription factor 1)
- BDNF (brain derived neurotrophic factor)
- EDN3 (endothelin 3)
- GDNF (glial cell derived neurotrophic factor)
- KIF1B (kinesin family member 1B)
- MYO1H (myosin IH)

Score below 0.1, mostly text-mined (79):
MYCN, PTEN, CD44, CCND1, NCAM1, NTRK1, ADRB1, ADRB2, ADRB3, ALK, BCL2, CASR, CORT, CS, CUX1, DAPK3, DCX, ERBB3, VEGFD, FLT4, GFAP, GNB2, HCLS1, HIC1, IL2RB,
INSM1, LGALS3, MEN1, MSX1, NOTCH3, NTRK2, PBX1, PCNA, SERPINF1, ABCB1, POMC, POU5F1, PRL, PTHLH, S100A1, S100B, SLC2A1, SST, SYP, TCF3, TH, THBS1, NKX2-1, TNFRSF1B, TP53,
CRISP2, VEGFA, VEGFC, VIP, VTN, WT1, MAP3K12, PRDM2, ULK1, KHSRP, BECN1, DLK1, FUBP1, OLIG2, PDPN, PSIP1, TBC1D9, TARDBP, HEY1, CADM1, SIGLEC7, DKK3, GAL, SPZ1, GALP,
PRSS55, C9orf72, POU5F1P3, POU5F1P4

Disease: Ganglioneuroma
UMLS: C0017075
